microRNA set: cardiac atrium morphogenesis (GO:0003209)
Species: Rattus norvegicus
Database: miEAA, GO Annotations indirect mature

microRNAs (3):
- rno-miR-208a-3p
- rno-miR-34a-3p
- rno-miR-34a-5p
